Organism: Gallus gallus
Source: miEAA, MirGeneDB node locus precursor

microRNAs (2):
gga-mir-1720, gga-mir-7463

microRNA set: Diapsida
